liver
Homo sapiens, Harmonizome dataset GeneRIF Biological Term Annotations

1: A large very vascular glandular organ of vertebrates that secretes bile and causes important changes in many of the substances contained in the blood (as by converting sugars into glycogen which it stores up until required and by forming urea). 2: Any of various large compound glands associated with the digestive tract of invertebrate animals and probably concerned with the secretion of digestive enzymes. (BRENDA Tissue and Enzyme Source Ontology, BTO_0000759)

Set type: biological term
Association: gene-biological term associations from literature-supported statements describing functions of genes
Measurement: association by literature curation

Genes (1491):
A2M, AADAC, ABCA1, ABCB1, ABCB11, ABCB4, ABCB5, ABCC1, ABCC2, ABCC3, ABCC4, ABCC6, ABCD1, ABCG1, ABCG2, ABCG5, ABCG8, ABHD10, ABHD5, ABI1, ACADM, ACE, ACKR1, ACKR2, ACO1,
ACOT13, ACOT8, ACOX3, ACP7, ACSF3, ACSL3, ACSL5, ACTA1, ACTA2, ACTB, ACTR2, ACVRL1, ADA, ADAM10, ADAM12, ADAM17, ADAM8, ADAMTS1, ADAMTS13, ADAMTSL3, ADD3, ADH1B, ADH1C, ADH4, ADIPOQ,
ADIPOR1, ADIPOR2, ADIPQTL3, ADM, ADRB2, AFP, AGER, AGPAT2, AGR3, AGRN, AGRP, AGT, AGTR1, AGXT, AHR, AHSG, AICDA, AKR1B1, AKR1B10, AKR1C3, AKR1D1, AKT1, ALAS1, ALB, ALCAM,
ALDH1A1, ALDH2, ALDH3A1, ALDOB, ALK, ALPL, ALPP, AMACR, AMPD1, AMPD2, AMPD3, ANGPT1, ANGPT2, ANGPTL3, ANGPTL4, ANGPTL6, ANGPTL8, ANXA1, ANXA2, ANXA4, AOC3, APEX1, API5, APLN, APLNR,
APOA1, APOA5, APOB, APOBEC3C, APOBEC3G, APOBEC3H, APOC1, APOC3, APOE, APOH, APOM, APPL1, APPL2, AQP1, AQP2, AQP7, AQP9, AR, ARAF, AREG, ARG1, ARG2, ARID1A, ARMC3, ARNT,
ARRB1, ARSG, ASCL2, ASGR1, ASGR2, ASPA, ASS1, ATF4, ATF5, ATP7B, ATP8B1, AURKA, AVP, AXIN1, AZGP1, AZIN1, B2M, BAAT, BABAM2, BACH1, BAG3, BAK1, BAMBI, BAX, BBC3,
BCL2, BCL2L1, BECN1, BGLAP, BHMT, BIN1, BIRC2, BIRC3, BIRC5, BLVRA, BMAL1, BMI1, BMP2, BMP4, BMP6, BMP7, BRAF, BRCA2, BRI3BP, BRS3, C1S, C3, C4B, C5, C9,
CA7, CA9, CACNA2D4, CADM1, CALCA, CAMK2G, CARD9, CASP2, CASP3, CASP8, CAT, CAV1, CAV2, CBR3, CCAR2, CCDC88A, CCL19, CCL2, CCL20, CCL28, CCL3L1, CCL4, CCL5, CCL7, CCN1,
CCN2, CCNA2, CCND1, CCND2, CCNDBP1, CCR10, CCR5, CCR6, CCR7, CCT3, CD14, CD163, CD19, CD1D, CD209, CD24, CD27, CD274, CD28, CD34, CD36, CD38, CD4, CD40, CD40LG,
CD44, CD58, CD59, CD81, CD86, CD8A, CDCP1, CDH1, CDH13, CDH17, CDH2, CDH3, CDH5, CDK4, CDK6, CDKN1A, CDKN2A, CDKN2B, CDX2, CEACAM1, CEACAM5, CEBPA, CEBPB, CEL, CELF1,
CENPI, CES1, CES2, CETP, CFH, CFTR, CGB3, CHGA, CHI3L1, CHUK, CIDEA, CIDEC, CIITA, CIP2A, CITED2, CLDN1, CLDN2, CLDN7, CLEC11A, CLEC2B, CLEC3B, CLEC4G, CLEC4M, CLOCK, CLU,
CMBL, CNR1, CNR2, CNTFR, COL18A1, COL1A1, COL1A2, COL3A1, COL4A6, COMT, COPA, COX4I2, CP, CPS1, CPT1A, CREB1, CREBBP, CREBZF, CRH, CRHR1, CRP, CSF1, CSF3R, CSNK2A1, CST3,
CTLA4, CTNNA1, CTNNB1, CTNNBIP1, CTTN, CUL7, CUX1, CWF19L1, CX3CL1, CX3CR1, CXADR, CXCL1, CXCL10, CXCL11, CXCL12, CXCL13, CXCL16, CXCL5, CXCL8, CXCL9, CXCR2, CXCR3, CXCR4, CXCR5, CYBB,
CYGB, CYP17A1, CYP19A1, CYP1A1, CYP1A2, CYP1B1, CYP26A1, CYP26B1, CYP27A1, CYP2A6, CYP2B6, CYP2C19, CYP2C8, CYP2C9, CYP2D6, CYP2E1, CYP2J2, CYP2R1, CYP3A4, CYP3A5, CYP3A7, CYP4A11, CYP4F11, CYP4F12, CYP4F2,
CYP4F3, CYP51A1, CYP7A1, CYP7B1, CYP8B1, DAB2, DAXX, DBH, DBI, DCXR, DDIT3, DDR1, DDR2, DDX5, DEFA1, DEPDC5, DEPP1, DGAT1, DGAT2, DGCR8, DGUOK, DHCR7, DHFR, DICER1, DIO1,
DIRAS3, DKK1, DLC1, DLK1, DMBT1, DNAJA1, DNAJC1, DNMT1, DNMT3A, DOK2, DPP4, DPP8, DPP9, DPYD, DPYSL3, DROSHA, DSC1, DSC2, DSC3, DUSP1, DUSP19, DUSP29, DYNC1I1, DYNLRB2, DYRK3,
E2F1, E4F1, EBPL, EDN1, EDNRA, EDNRB, EEF1A1, EGF, EGFL7, EGFR, EIF2AK2, EIF2AK3, EIF2S1, ELAVL1, ELK1, ELOVL4, ELOVL6, ENG, ENHO, ENO1, ENO2, ENPP1, ENPP2, ENSA, EPCAM,
EPHA4, EPHB2, EPHX1, EPO, ERAS, ERBB2, ERCC1, ERCC2, EREG, ERFE, ERLIN1, ERMAP, ESR1, ESRRA, ETFA, ETFDH, ETS1, EZH2, F11, F2, F2R, F3, F5, F7, F8,
F9, FABP1, FABP2, FABP3, FABP4, FADS1, FADS2, FADS3, FAH, FAM3A, FAM3B, FAP, FAS, FASLG, FASN, FBLN1, FBLN2, FBN1, FBN2, FBP1, FBXO47, FCER1A, FCN2, FDFT1, FECH,
FGB, FGF18, FGF19, FGF2, FGF21, FGF7, FGFR1, FGFR2, FGFR3, FGFR4, FGL1, FHIT, FHL2, FLT1, FLT3, FLT4, FMO1, FMO3, FMO4, FMOD, FN1, FNDC5, FNTB, FOS, FOXA1,
FOXA2, FOXM1, FOXO1, FOXO3, FOXO6, FOXP3, FST, FSTL3, FTH1, FTL, FUBP1, FURIN, FUT3, FUT6, FXYD5, FZD5, G6PD, GADD45B, GAL, GAST, GATA1, GATA4, GBA1, GBA2, GBP2,
GC, GCG, GCGR, GCK, GCKR, GCLC, GDF15, GFER, GGT1, GGT2P, GH1, GHR, GHRL, GJB1, GLIS3, GLS2, GLUD1, GLUL, GLYAT, GNAS, GNL3, GNMT, GOLM1, GOT1, GPC3,
GPC4, GPNMB, GPR151, GPT, GPT2, GPX1, GREM1, GRHL1, GRN, GSK3B, GSTA1, GSTA2, GSTM1, GSTM3, GSTP1, GSTT1, GSTZ1, GUCD1, GUSB, GZMB, H3-4, H3C14, H6PD, HABP2, HADH,
HADHA, HAMP, HAVCR1, HAVCR2, HBB, HBP1, HCAR1, HCAR2, HDAC1, HDAC2, HDAC3, HDAC6, HEPH, HEXA, HEXB, HEXD, HFE, HGF, HIF1A, HJV, HK2, HLA-A, HLA-B, HLA-C, HLA-DOA,
HLA-DQA1, HLA-DQB1, HLA-DRB1, HLA-DRB5, HLA-G, HMGB1, HMGCR, HMOX1, HNF1A, HNF1B, HNF4A, HNRNPC, HNRNPD, HORMAD2, HP, HRAS, HSD11B1, HSD17B13, HSD17B7, HSD17B8, HSP90AA1, HSP90B1, HSPA1A, HSPA4, HSPA5,
HSPA9, HSPB1, HSPB2, HSPD1, HTR2A, HTR2C, HYAL1, ICAM1, ICOS, ID1, IDE, IDH1, IDH2, IER3IP1, IFI16, IFNAR1, IFNB1, IFNG, IFNL1, IFNL3, IFNL4, IFT88, IGF1, IGF1R, IGF2,
IGF2BP1, IGFBP1, IGFBP2, IGFBP3, IGFBP6, IGFBP7, IHH, IL10, IL10RB, IL11, IL13, IL13RA2, IL15, IL17A, IL17F, IL18, IL1A, IL1B, IL1RN, IL2, IL20RA, IL20RB, IL21, IL22, IL22RA1,
IL23A, IL24, IL27, IL2RA, IL32, IL33, IL34, IL37, IL4, IL6, IL6ST, IL7, IL7R, IL9, ILK, INHBB, INHBE, INS, INSIG1, INSR, IREB2, IRF1, IRS1, IRS2, ISYNA1,
ITGA1, ITGA2B, ITGA4, ITGA5, ITGA6, ITGA7, ITGAV, ITGB1, ITGB3, ITGB6, ITIH4, ITPA, JAG1, JAK1, JAK2, JAKMIP2, JTB, JUN, JUNB, KAT2B, KCNE1, KCNE4, KCNQ1, KCTD9, KDR,
KEAP1, KHSRP, KIF14, KIR2DL2, KIR2DL3, KIR2DS2, KIT, KITLG, KL, KLF6, KLHL1, KLK10, KLK3, KLK6, KLK7, KLRK1, KMT2B, KRAS, KRT18, KRT7, KRT8, L1CAM, LAMA3, LAPTM4B, LCAT,
LCN2, LCP1, LDLR, LDLRAP1, LECT2, LEF1, LEP, LEPQTL1, LEPR, LGALS1, LGALS3, LGALS4, LHCGR, LIPA, LIPC, LIPG, LITAF, LMNA, LOC100128356, LONP1, LOXL2, LPIN1, LPL, LRAT, LRP1,
LSS, LTB, LTBP1, LTBR, LUM, LYZ, MACC1, MADCAM1, MAFA, MALAT1, MAN1B1, MAP2K1, MAP2K2, MAP2K3, MAP2K7, MAP3K7, MAPK1, MAPK14, MAPK3, MAPK8, MAPK9, MASP1, MASP2, MAT2A, MAT2B,
MATN2, MAVS, MBD2, MBL2, MC1R, MCL1, MDK, MDM2, MECOM, MECP2, MEST, MET, MFGE8, MFN2, MGMT, MIA2, MICA, MIF, MIR107, MIR10B, MIR122, MIR125A, MIR133A1, MIR140, MIR141,
MIR145, MIR146A, MIR148A, MIR152, MIR155, MIR15B, MIR181A1, MIR196A2, MIR200A, MIR200B, MIR203A, MIR21, MIR210, MIR214, MIR216A, MIR221, MIR222, MIR223, MIR224, MIR24-1, MIR26A1, MIR26B, MIR27A, MIR27B, MIR29A,
MIR29C, MIR30A, MIR34A, MIR372, MIR375, MIR429, MIR454, MIR491, MIR493, MIR500A, MIR525, MIR571, MIR613, MIR637, MIR638, MIR652, MIR885, MIR96, MITF, MKI67, MLH1, MLX, MLXIPL, MME, MMP1,
MMP10, MMP11, MMP12, MMP13, MMP2, MMP3, MMP7, MMP9, MPL, MPO, MPRIP, MRC1, MRPL37, MS4A1, MSH2, MSI1, MSR1, MSRB2, MT-ND6, MT1F, MT2A, MTA1, MTAP, MTDH, MTF1,
MTHFR, MTOR, MTR, MTTP, MUC1, MUC13, MUC16, MUC2, MUTYH, MVK, MXD4, MYBL2, MYC, MYD88, MYH9, MYOG, NADK2, NAMPT, NANOG, NAT1, NAT2, NAXE, NBN, NCAM1, NCAN,
NCF1, NCOA6, NCOR1, NCR1, NDRG2, NELFCD, NEUROD1, NEWENTRY, NFE2L2, NFKB1, NGF, NGFR, NHERF1, NINJ1, NKX6-1, NLRP3, NME1, NOD2, NODAL, NOS2, NOS3, NOTCH1, NOX1, NOX4, NPC1L1,
NPC2, NPL, NPM1, NPPA, NPPB, NPPC, NPY, NR0B1, NR0B2, NR1H2, NR1H3, NR1H4, NR1I2, NR1I3, NR4A1, NR4A2, NR5A2, NRAS, NRG4, NT5E, NTRK1, NTRK2, NTRK3, NTS, NUCB2,
NUMB, NUP88, NXN, OASL, OCLN, OGG1, OGT, OLR1, ONECUT1, OPRK1, OPRM1, OSCP1, OSM, P2RX4, PABPC1L, PACS2, PAK2, PAK6, PALLD, PANX1, PAPPA, PARG, PAX3, PAX5, PBXIP1,
PCK1, PCNA, PCSK1, PCSK2, PCSK7, PCSK9, PCTP, PDCD1, PDCD1LG2, PDCD4, PDCD5, PDCD6, PDE11A, PDGFB, PDGFD, PDGFRA, PDHA1, PDLIM7, PDX1, PEA15, PEG10, PEG3, PEMT, PEPD, PER1,
PER3, PEX5, PFKFB1, PFKFB2, PGLYRP2, PHB1, PHKA2, PHKG2, PHLDA2, PIAS3, PIGM, PIK3CA, PIK3CG, PIK3IP1, PIK3R1, PIM2, PIN1, PIN4, PKHD1, PKLR, PKM, PLA2G2A, PLA2G2D, PLA2G4A, PLA2G5,
PLAAT4, PLAU, PLAUR, PLCE1, PLEC, PLIN1, PLIN2, PLK1, PLSCR1, PLTP, PMEPA1, PMM1, PMVK, PNPLA3, POLG, POLH, POLL, POMC, PON1, PON3, POR, POSTN, POU2F1, POU5F1, PPARA,
PPARD, PPARG, PPARGC1A, PPARGC1B, PPIA, PPID, PPM1B, PPP2CA, PPRC1, PRDM2, PRDX1, PRDX2, PRF1, PRKAR1A, PRKCA, PRKCE, PRKCSH, PRKCZ, PRKDC, PRKN, PRL, PRLR, PRMT3, PROC, PROK2,
PROM1, PROX1, PRRX1, PSMA7, PSMC1, PSMD10, PSMD4, PSMD7, PSMG2, PTAFR, PTEN, PTGDS, PTGES, PTGIS, PTGS2, PTN, PTP4A1, PTP4A3, PTPA, PTPN1, PTPN13, PTPN2, PTPRC, PTX3, PYGL,
PYGM, RAB43, RAC1, RACK1, RAD51AP1, RALA, RARA, RARRES1, RARRES2, RASGRF1, RASSF1, RASSF5, RB1, RB1CC1, RBBP4, RBMY1A1, RBP1, RBP4, RBX1, RCOR3, RDX, RECK, RECQL, REG3A, REL,
RELA, RELN, RET, RETN, RGN, RHD, RIGI, RIPK2, RIPK3, RNF17, RNF181, RNF7, RORA, RORC, RPLP0, RPS4X, RPS6KB1, RRP8, RSF1, RSPO1, RUNX1, RUNX3, RUVBL2, RXRA, S100A11,
S100A4, S100A6, S100A8, S100A9, S100B, S1PR1, S1PR2, S1PR3, SAMHD1, SATB1, SCAP, SCARB1, SCARB2, SCD, SCTR, SDC1, SDSL, SEC14L3, SEC63, SELE, SELENBP1, SELENOP, SELP, SEMA7A, SEPSECS,
SEPTIN2, SERPINA1, SERPINA12, SERPINB3, SERPINB4, SERPINB7, SERPINC1, SERPINE1, SERPINF1, SERPINF2, SESN3, SFRP1, SFRP2, SFRP4, SFRP5, SGCE, SGK1, SGMS2, SHBG, SHC1, SHH, SIRT1, SIRT4, SIRT6, SIRT7,
SKIC2, SKIC3, SLC10A1, SLC10A2, SLC10A4, SLC11A1, SLC13A5, SLC16A2, SLC1A2, SLC22A1, SLC22A25, SLC22A3, SLC23A1, SLC23A2, SLC25A13, SLC25A23, SLC29A1, SLC2A1, SLC2A2, SLC2A4, SLC30A10, SLC44A2, SLC4A2, SLC5A5, SLC5A6,
SLC67A1-AS, SLC7A3, SLC7A5, SLC9A1, SLCO1B1, SLCO1B3, SLCO2B1, SLU7, SMAD3, SMAD4, SMAD7, SMARCB1, SMC4, SMO, SMPD1, SMPDL3A, SMTN, SMURF1, SMURF2, SNCG, SNX21, SOAT1, SOAT2, SOCS1, SOCS3,
SOD1, SOD2, SORD, SOST, SOX17, SOX2, SOX9, SP1, SPHK1, SPI1, SPINK1, SPINK9, SPINT1, SPINT2, SPOP, SPP1, SPP2, SPRED3, SPTBN1, SQSTM1, SRC, SRD5A1, SRD5A3, SREBF1, SREBF2,
SRSF3, SSB, SST, ST6GAL1, STAB1, STAB2, STAR, STARD5, STAT3, STAT4, STC1, STEAP3, STK11, STMN1, STMN2, SULT1A1, SULT1E1, SULT2A1, SYNM, SYT13, SYVN1, TACSTD2, TAFAZZIN, TAL1, TANK,
TAP1, TAS1R3, TBP, TCF7L2, TCP10L, TDO2, TEC, TEK, TERT, TF, TFAM, TFAP4, TFEB, TFF3, TFPI2, TFR2, TFRC, TGFA, TGFB1, TGFB2, TGFBI, TGFBR2, TGM2, THBD, THBS1,
THPO, THRA, THRB, THY1, TIAM2, TIMP1, TIMP2, TIPRL, TJP1, TJP2, TKFC, TLN1, TLR2, TLR3, TLR4, TLR7, TLR9, TM4SF4, TM4SF5, TM6SF2, TMBIM6, TMEM192, TMEM67, TMPRSS6, TMSB4X,
TNC, TNF, TNFAIP3, TNFRSF10A, TNFRSF10B, TNFRSF10C, TNFRSF11B, TNFRSF18, TNFRSF1A, TNFRSF1B, TNFRSF8, TNFRSF9, TNFSF10, TNFSF11, TNFSF13B, TNFSF14, TNFSF18, TNIP2, TNNI3, TNNT2, TP53, TP53AIP1, TP53I11, TP63, TP73,
TPMT, TRAF6, TREM1, TRIB2, TRIB3, TRIM63, TRIM71, TRMU, TRPC6, TRPM5, TRPV6, TSFM, TSPAN1, TSPY1, TSPYL2, TTR, TWIST1, TWNK, TXN, TYMP, TYMS, TYROBP, UBD, UBE2C, UBE2D1,
UCK1, UCP1, UCP2, UCP3, UFM1, UGT1A, UGT1A1, UGT1A10, UGT1A3, UGT1A6, UGT1A7, UGT1A9, UGT2A1, UGT2A2, UGT2A3, UGT2B10, UGT2B11, UGT2B15, UGT2B17, UGT2B28, UGT2B7, USP18, USP22, USP9X, UTS2,
UTS2B, VASH1, VCAM1, VCL, VDR, VEGFA, VEGFC, VHL, VIM, VNN1, VWF, WASF2, WIF1, WNT1, WNT3A, WNT5A, WNT5B, WT1, XAF1, XBP1, XPC, XRCC1, XRCC3, XRCC5, XRCC6,
XYLT2, YAP1, YBX1, YES1, YY1, YY1AP1, ZBTB20, ZEB2, ZFP36, ZGPAT, ZHX2, ZNF267, ZNF268, ZNF367, ZNF395, ZNF689
